Organism: Drosophila melanogaster
Source: FlyEnrichr library GO Biological Process 2018
Set type: genes annotated to a Gene Ontology biological process

Genes (10):
- Blm (Bloom syndrome helicase)
- Brca2 (BRCA2, DNA repair associated)
- okr (okra)
- PCNA (Proliferating cell nuclear antigen)
- PCNA2 (Proliferating cell nuclear antigen 2)
- PolD3 (DNA polymerase delta subunit 3)
- PolH (DNA polymerase eta)
- PolI (DNA polymerase iota)
- PolZ1 (DNA polymerase zeta subunit 1)
- Rev1 (DNA polymerase Rev1)

Gene set: DNA synthesis involved in DNA repair (GO:0000731)
